# SLC2A3P1

Organism: Homo sapiens
Source: miEAA, NPInter precursor

microRNAs (10):
hsa-mir-122, hsa-mir-137, hsa-mir-181c, hsa-mir-181d, hsa-mir-191, hsa-mir-24-1, hsa-mir-32, hsa-mir-320a, hsa-mir-421, hsa-mir-6807
